Organism: Homo sapiens
Source: Enrichr library Rare Diseases AutoRIF Gene Lists
Set type: genes associated with a disease
Resource: https://amp.pharm.mssm.edu/geneshot/

Genes (104):
AGA AHR ALK ANG ATM B2M BAD BAX BCL10 BCL2 BCL2L1 BCL6 BCR BID BRAF BTK CARD11 CARS1 CASP3 CASP8 CCK CCND1 CCR4 CD163 CD19
CD2 CD22 CD274 CD28 CD34 CD37 CD38 CD4 CD40 CD44 CD5 CD68 CD7 CD79A CD79B CDKN2A CREBBP CRP CXCL12 CXCL13 CXCR4 DNMT3A EFS EGFR EML4
EZH2 FAS FOXP1 FOXP3 GAN HP IDH2 IL10 IL6 IRF4 ITCH IVL JAK1 JAK2 JAK3 KIT KMT2D KRAS KY LMO2 LPL MALT1 MCL1 MKI67 MTOR
MUM1 MYC MYD88 NODAL NOTCH1 NOTCH2 PAX5 PDCD1 PIK3CA PIK3CD PIM1 POLE PRDM1 PTEN REL REN RHO RHOA SCT SOX11 SRC STAT3 SYK TCF3 TET2
TLE5 TNF TNFAIP3 TP53

Gene list: Lymphoma large-cell
